Organism: Xenopus tropicalis
Source: Alliance of Genome Resources disease annotations
Evidence codes: IEA electronic annotation

Associated genes (1):
- pax6 (paired box 6): implicated via orthology, IEA based on PAX6 (Hsa)

Disease: foveal hypoplasia 1
A retinal disease characterized by foveal hypoplasia with decreased visual acuity, nystagmus and lack of aniridia that has material basis in heterozygous mutation in the PAX6 gene on chromosome 11p13.
Identifier: DOID:0070530
Synonyms: FOVEAL HYPOPLASIA 1 WITH OR WITHOUT ANTERIOR SEGMENT ANOMALIES; foveal hypoplasia 1 with or without anterior segment anomalies and/or cataract; Foveal Hypoplasia and Presenile Cataract Syndrome; Foveal hypoplasia, congenital nystagmus, corneal pannus, and presenile cataracts; foveal hypoplasia, presenile cataract; foveal hypoplasia with or without anterior segment anomalies
Parent terms: is a autosomal dominant disease; is a syndrome; is a corneal dystrophy; is a retinal disease; is a cataract; is a Foveal Hypoplasia
